Delayed Sleep Phase Syndrome
Homo sapiens, DisGeNET, all sources

UMLS: C0393770
Class: Disease or Syndrome

Score 0.3 or more (5):
AANAT, CRY1, NFIL3, RORC, BHLHE40

Score below 0.1, mostly text-mined (7):
CLOCK, PER3, PER2, BMAL1, CSNK1E, REM1, TPTEP2-CSNK1E
